Organism: Saccharomyces cerevisiae S288C
Source: Gene Ontology annotations
Aspect: molecular function
Evidence codes: IEA electronic annotation

Genes annotated directly (2):
- SPF1 (ion-transporting P-type ATPase SPF1): enables, IEA
- YPK9 (putative acid anhydride hydrolase): enables, IEA

Further genes annotated to more specific terms (12):
- PMA2 (H(+)-exporting P2-type ATPase PMA2)
- ENA1 (Na(+)/Li(+)-exporting P-type ATPase ENA1)
- YCF1 (ATP-binding cassette glutathione S-conjugate transporter YCF1)
- YOR1 (ATP-binding cassette transporter YOR1)
- ENA2 (Na(+)-exporting P-type ATPase ENA2)
- PMA1 (H(+)-exporting P2-type ATPase PMA1)
- ENA5 (putative Na(+)-exporting P-type ATPase ENA5)
- PCA1 (cation-transporting P-type ATPase PCA1)
- PMC1 (calcium-transporting ATPase PMC1)
- VMA16 (H(+)-transporting V0 sector ATPase subunit c'')
- PMR1 (Ca(2+)/Mn(2+)-transporting P-type ATPase PMR1)
- CCC2 (Cu(2+)-transporting P-type ATPase CCC2)

GO term: P-type transmembrane transporter activity
Primary active transporter that auto-phosphorylates (hence P) at a key conserved aspartate residue, generating a conformational change that allows transport of the substrate. Hydrolysis of the phosphorylated Asp residue, catalyzed by the actuator (A) domain, results in another state with occluded substrates. Upon dissociation of Mg2+ and Pi, the enzyme reverts to the initial state, in which the counter-transported substrate is released into the cytosol.
Identifier: GO:0140358
Synonyms: E1-E2 ATPase; P-type ATPase
Parent terms: is a ATPase-coupled transmembrane transporter activity
Child terms with annotated genes: P-type ion transporter activity (13)
